RP11-23P13.6
Homo sapiens, miEAA, NPInter mature

microRNAs (11):
- hsa-miR-4644
- hsa-miR-186-3p
- hsa-miR-139-3p
- hsa-miR-185-3p
- hsa-miR-539-3p
- hsa-miR-154-3p
- hsa-miR-1251-5p
- hsa-miR-144-3p
- hsa-miR-485-3p
- hsa-miR-582-3p
- hsa-miR-487a-3p
